# GO0007289 spermatid nucleus differentiation

Organism: Homo sapiens
Source: miEAA, miRWalk GO mature

microRNAs (11):
- hsa-miR-33a-5p
- hsa-miR-335-5p
- hsa-miR-130b-3p
- hsa-miR-103a-3p
- hsa-miR-9-5p
- hsa-miR-374a-5p
- hsa-miR-7-5p
- hsa-miR-320a-3p
- hsa-miR-181a-5p
- hsa-miR-24-3p
- hsa-miR-424-5p
